Organism: Rattus norvegicus
Source: Gene Ontology annotations
Aspect: molecular function
Evidence codes: IBA biological aspect of ancestor; IDA direct assay; IEA electronic annotation; IMP mutant phenotype; ISO sequence orthology; ISS sequence or structural similarity

Genes annotated directly (17):
- Gabra1 (gamma-aminobutyric acid type A receptor subunit alpha 1): contributes to, ISS; ISO | enables, IDA PMID:9882711; ISS; ISO
- Gabra2 (gamma-aminobutyric acid type A receptor subunit alpha 2): enables, ISO
- Gabra3 (gamma-aminobutyric acid type A receptor subunit alpha 3): enables, IDA PMID:9882711; ISS; ISO
- Gabra5 (gamma-aminobutyric acid type A receptor subunit alpha 5): enables, IDA PMID:10462548; ISS; IEA; ISO
- Gabra6 (gamma-aminobutyric acid type A receptor subunit alpha6): contributes to, IMP PMID:17395622
- Gabrb1 (gamma-aminobutyric acid type A receptor subunit beta1): contributes to, IBA | enables, ISS; IEA; ISO
- Gabrb2 (gamma-aminobutyric acid type A receptor subunit beta 2): contributes to, ISS; IBA; ISO
- Gabrb3 (gamma-aminobutyric acid type A receptor subunit beta 3): contributes to, ISS; ISO | enables, IDA PMID:10462548; ISS; ISO
- Gabrd (gamma-aminobutyric acid type A receptor subunit delta): contributes to, IBA
- Gabre (gamma-aminobutyric acid type A receptor subunit epsilon): enables, ISS; ISO
- Gabrg2 (gamma-aminobutyric acid type A receptor subunit gamma 2): contributes to, ISS; ISO | enables, ISS; ISO
- Gabrg3 (gamma-aminobutyric acid type A receptor subunit gamma 3): enables, IDA PMID:10462548
- Gabrp (gamma-aminobutyric acid type A receptor subunit pi): enables, IMP PMID:17003036; ISS; IEA; ISO
- Gabrq (gamma-aminobutyric acid type A receptor subunit theta): enables, ISO
- Gabrr1 (gamma-aminobutyric acid type A receptor subunit rho 1): enables, IDA PMID:8524843; IEA
- Gabrr2 (gamma-aminobutyric acid type A receptor subunit rho 2): enables, IDA PMID:8524843; IEA
- Gabrr3 (gamma-aminobutyric acid type A receptor subunit rho3): enables, IDA PMID:11861315; IEA

GO term: GABA-gated chloride ion channel activity
Enables the transmembrane transfer of a chloride ion by a channel that opens when GABA has been bound by the channel complex or one of its constituent parts.
Identifier: GO:0022851
Parent terms: is a chloride channel activity; is a transmitter-gated monoatomic ion channel activity; is a ligand-gated monoatomic anion channel activity
